Gene set: TSPOAP1-AS1
Species: Homo sapiens
Database: Enrichr library lncHUB lncRNA Co-Expression
Set type: genes whose expression correlates most with the named gene across public RNA-seq samples
Resource: https://amp.pharm.mssm.edu/lnchub/

Genes (100):
- ACAP1 (ArfGAP with coiled-coil, ankyrin repeat and PH domains 1)
- ACSF3 (acyl-CoA synthetase family member 3)
- ADAT2 (adenosine deaminase tRNA specific 2)
- ADGRE2 (adhesion G protein-coupled receptor E2)
- AKNA (AT-hook transcription factor)
- ARHGAP9 (Rho GTPase activating protein 9)
- ARL11 (ARF like GTPase 11)
- ARMH1 (armadillo like helical domain containing 1)
- ARRDC5 (arrestin domain containing 5)
- ASCL2 (achaete-scute family bHLH transcription factor 2)
- ATAD5 (ATPase family AAA domain containing 5)
- ATG16L2 (autophagy related 16 like 2)
- AXIN2 (axin 2)
- BIN2 (bridging integrator 2)
- BTBD18 (BTB domain containing 18)
- BTK (Bruton tyrosine kinase)
- C11orf21 (chromosome 11 open reading frame 21)
- C9orf43 (chromosome 9 open reading frame 43)
- CBFA2T3 (CBFA2/RUNX1 partner transcriptional co-repressor 3)
- CCDC200 (coiled-coil domain containing 200)
- CD33 (CD33 molecule)
- CDCA7 (cell division cycle associated 7)
- CDX2 (caudal type homeobox 2)
- CERKL (CERK like autophagy regulator)
- CNTRL (centriolin)
- CRLF3 (cytokine receptor like factor 3)
- CSF3R (colony stimulating factor 3 receptor)
- CST7 (cystatin F)
- CTSW (cathepsin W)
- CXorf65 (chromosome X open reading frame 65)
- DFFB (DNA fragmentation factor subunit beta)
- DOCK2 (dedicator of cytokinesis 2)
- DOK3 (docking protein 3)
- EBLN2 (endogenous Bornavirus like nucleoprotein 2)
- FAM186B (family with sequence similarity 186 member B)
- FAM78A (family with sequence similarity 78 member A)
- FMNL1 (formin like 1)
- FUT4 (fucosyltransferase 4)
- GAB3 (GRB2 associated binding protein 3)
- GFI1 (growth factor independent 1 transcriptional repressor)
- GRK2 (G protein-coupled receptor kinase 2)
- HSH2D (hematopoietic SH2 domain containing)
- ICAM3 (intercellular adhesion molecule 3)
- IKZF1 (IKAROS family zinc finger 1)
- IL2RG (interleukin 2 receptor subunit gamma)
- INPP5D (inositol polyphosphate-5-phosphatase D)
- LBR (lamin B receptor)
- LINGO3 (leucine rich repeat and Ig domain containing 3)
- LYL1 (LYL1 basic helix-loop-helix family member)
- MACROH2A1 (macroH2A.1 histone)
- MIS18BP1 (MIS18 binding protein 1)
- MPHOSPH9 (M-phase phosphoprotein 9)
- MPO (myeloperoxidase)
- MSH5 (mutS homolog 5)
- MYB (MYB proto-oncogene, transcription factor)
- MYO15B (myosin XVB)
- NCKAP1L (NCK associated protein 1 like)
- NFE2 (nuclear factor, erythroid 2)
- NLRC3 (NLR family CARD domain containing 3)
- NPIPB9 (nuclear pore complex interacting protein family member B9)
- NRROS (negative regulator of reactive oxygen species)
- NUTM2G (NUT family member 2G)
- P2RY8 (P2Y receptor family member 8)
- PARVG (parvin gamma)
- PDSS1 (decaprenyl diphosphate synthase subunit 1)
- PIWIL4 (piwi like RNA-mediated gene silencing 4)
- POLG2 (DNA polymerase gamma 2, accessory subunit)
- PRSS57 (serine protease 57)
- PTPN7 (protein tyrosine phosphatase non-receptor type 7)
- R3HDML (R3H domain containing like)
- RAB37 (RAB37, member RAS oncogene family)
- RAB44 (RAB44, member RAS oncogene family)
- RAC2 (Rac family small GTPase 2)
- RASGRP2 (RAS guanyl releasing protein 2)
- RASSF1 (Ras association domain family member 1)
- RFX8 (regulatory factor X8)
- RNASEH2B (ribonuclease H2 subunit B)
- RNF43 (ring finger protein 43)
- RUBCNL (rubicon like autophagy enhancer)
- S1PR4 (sphingosine-1-phosphate receptor 4)
- SEPTIN6 (septin 6)
- SLC22A16 (solute carrier family 22 member 16)
- SLC7A6 (solute carrier family 7 member 6)
- SLC7A6OS (solute carrier family 7 member 6 opposite strand)
- SNX20 (sorting nexin 20)
- SPDYE8 (speedy/RINGO cell cycle regulator family member E8)
- SPDYE9 (speedy/RINGO cell cycle regulator family member E9)
- SPN (sialophorin)
- SUPT4H1 (SPT4 homolog, DSIF elongation factor subunit)
- TEX52 (testis expressed 52)
- TMC8 (transmembrane channel like 8)
- TRABD2A (TraB domain containing 2A)
- TRAF3IP3 (TRAF3 interacting protein 3)
- TSPOAP1 (TSPO associated protein 1)
- TSSK4 (testis specific serine kinase 4)
- TTC24 (tetratricopeptide repeat domain 24)
- VAV1 (vav guanine nucleotide exchange factor 1)
- VSTM1 (V-set and transmembrane domain containing 1)
- ZNF169 (zinc finger protein 169)
- ZNF852 (zinc finger protein 852)
